PLA2G7
Homo sapiens, Harmonizome dataset Pathway Commons Protein-Protein Interactions

phospholipase A2, group VII (platelet-activating factor acetylhydrolase, plasma). The protein encoded by this gene is a secreted enzyme that catalyzes the degradation of platelet-activating factor to biologically inactive products. Defects in this gene are a cause of platelet-activating factor acetylhydrolase deficiency. Two transcript variants encoding the same protein have been found for this gene.[provided by RefSeq, Dec 2009] (NCBI Entrez Gene Database, 7941)

Link: http://www.ncbi.nlm.nih.gov/gene/7941
Set type: interacting protein
Association: protein-protein associations from low-throughput or high-throughput protein-protein interaction data
Measurement: association by data aggregation

Genes (44):
- STAU1 (staufen double-stranded RNA binding protein 1)
- MYLK2 (myosin light chain kinase 2)
- RPS11 (ribosomal protein S11)
- ATAD3C (ATPase family AAA domain containing 3C)
- PTCD3 (pentatricopeptide repeat domain 3)
- MRPS15 (mitochondrial ribosomal protein S15)
- TUBA1A (tubulin alpha 1a)
- UTP14A (UTP14A small subunit processome component)
- NCOA3 (nuclear receptor coactivator 3)
- LYZ (lysozyme)
- RPL36AL (ribosomal protein L36a like)
- MRPS22 (mitochondrial ribosomal protein S22)
- RPS18 (ribosomal protein S18)
- RPLP0P6 (ribosomal protein lateral stalk subunit P0 pseudogene 6)
- MRPS27 (mitochondrial ribosomal protein S27)
- MRPS17 (mitochondrial ribosomal protein S17)
- ESR1 (estrogen receptor 1)
- NRIP1 (nuclear receptor interacting protein 1)
- ZC3HAV1 (zinc finger CCCH-type containing, antiviral 1)
- UBC (ubiquitin C)
- ESR2 (estrogen receptor 2)
- ZNHIT3 (zinc finger HIT-type containing 3)
- SF1 (splicing factor 1)
- ACTB (actin beta)
- IL25 (interleukin 25)
- MED4 (mediator complex subunit 4)
- RPS4X (ribosomal protein S4 X-linked)
- MRPS2 (mitochondrial ribosomal protein S2)
- GHRL (ghrelin and obestatin prepropeptide)
- MED17 (mediator complex subunit 17)
- PABPC5 (poly(A) binding protein cytoplasmic 5)
- MED30 (mediator complex subunit 30)
- MRPS31 (mitochondrial ribosomal protein S31)
- RPS20 (ribosomal protein S20)
- EXOSC4 (exosome component 4)
- TRIM24 (tripartite motif containing 24)
- HSPA8 (heat shock protein family A (Hsp70) member 8)
- MRPS6 (mitochondrial ribosomal protein S6)
- ARG1 (arginase 1)
- NCOR1 (nuclear receptor corepressor 1)
- ABCC5 (ATP binding cassette subfamily C member 5)
- DAP3 (death associated protein 3)
- MRPS35 (mitochondrial ribosomal protein S35)
- RPLP0 (ribosomal protein lateral stalk subunit P0)
